Compound: AMP-Deoxynojirimycin
Species: Homo sapiens
Database: Probes & Drugs

Targets (9):
- AGL (amylo-alpha-1,6-glucosidase and 4-alpha-glucanotransferase): biochemical pActivity 5.0
- GAA (alpha glucosidase): biochemical pActivity 6.4
- GBA1 (glucosylceramidase beta 1): biochemical pActivity 6.85
- GBA2 (glucosylceramidase beta 2): biochemical pActivity 9.0; cellular pActivity 9.02
- GLB1 (galactosidase beta 1): biochemical pActivity 4.46
- LCT (lactase): biochemical pActivity 4.46
- MGAM (maltase-glucoamylase): biochemical pActivity 5.46
- PDGFB (platelet derived growth factor subunit B): biochemical pActivity 6.26
- UGCG (UDP-glucose ceramide glucosyltransferase): biochemical pActivity 7.05; cellular pActivity 5.8
